# central nervous system neuron development

Organism: Homo sapiens
Source: miEAA, miRPathDB GO Biological process mature

microRNAs (13):
- hsa-miR-200c-3p
- hsa-miR-205-5p
- hsa-miR-21-5p
- hsa-miR-130b-3p
- hsa-miR-17-5p
- hsa-miR-148a-3p
- hsa-miR-152-3p
- hsa-miR-206
- hsa-miR-17-3p
- hsa-miR-624-3p
- hsa-miR-126-3p
- hsa-miR-31-3p
- hsa-miR-125a-5p
